Organism: Schizosaccharomyces pombe
Source: PomBase single-locus phenotype annotations

Genes whose perturbation gives this phenotype (1):
- mis4 (adherin Mis4): mis4-242 (amino_acid_mutation, Not assayed or wild type, microscopy) PMID:11554922

Phenotype: abolished protein localization to mitotic spindle midzone during anaphase A
A cell phenotype observed in the vegetative growth phase of the life cycle in which the localization of a protein to the mitotic spindle midzone during anaphase A does not occur. The mitotic spindle midzone is the area in the center of the mitotic spindle where the spindle microtubules from opposite poles overlap. Anaphase A is the stage of mitosis in which the kinetochore microtubules shorten as chromosomes move toward the spindle poles.
Identifier: FYPO:0004832
Synonyms: abolished protein localization to spindle midzone during mitotic anaphase A; protein localisation to mitotic spindle midzone abolished during anaphase A; protein localization to mitotic spindle midzone abolished during anaphase A; protein localization to spindle midzone abolished during anaphase A during vegetative growth
Parent terms: is a abolished protein localization to mitotic spindle midzone
